# Pard6b

Organism: Mus musculus
Source: miEAA, miRTarBase mature

microRNAs (6):
- mmu-miR-329-3p
- mmu-miR-362-3p
- mmu-miR-466f-3p
- mmu-miR-466i-3p
- mmu-miR-466m-3p
- mmu-miR-466o-3p
